Disease: Allan-Herndon-Dudley syndrome
Species: Homo sapiens
Database: GenCC gene-disease validity submissions
Identifier: MONDO:0010354

Genes (1):
- SLC16A2 (solute carrier family 16 member 2): definitive (x-linked, ClinGen) PMID:14661163 PMID:15488219; strong (x-linked, Labcorp Genetics (formerly Invitae)) PMID:1203732 PMID:15889350; supportive (x-linked, Orphanet) PMID:18398436 PMID:20301789; strong (x-linked, PanelApp Australia) PMID:15980113 PMID:20301789; 1 more
